absent olecranon
Mus musculus, Mouse Genome Informatics, Mammalian Phenotype annotations of single-gene genotypes

missing the large bony prominence at the proximal end of the ulna which articulates with the olecranon fossa of the humerus and is palpable at the posterior aspect of the elbow

Identifier: MP:0030857
Synonyms: absent elbow bony tip; absent olecranon process of ulna
Parent terms: is a abnormal olecranon morphology

Genes whose perturbation gives this phenotype (1):
- Ano6 (anoctamin 6): Ano6<tm1Avor>/Ano6<tm1Avor> PMID:22936354; Ano6<Gt(RRF355)Byg>/Ano6<Gt(RRF355)Byg> PMID:22936354
